# negative regulation of macrophage activation

Organism: Homo sapiens
Source: Harmonizome dataset GO Biological Process Annotations 2025
Set type: biological process
Association: gene-biological process associations from curated gene annotations
Measurement: association by literature curation

Any process that stops, prevents, or reduces the frequency, rate or extent of macrophage activation. (Gene Ontology, GO_0043031)

Genes (16):
BPI CD200 CST7 CX3CL1 FAM76B FCGR2B GRN IL31RA LDLR LRFN5 NR1D1 NR1H3 PTPRC SYT12 TAFA3 ZC3H12A

Link: http://amigo.geneontology.org/amigo/term/GO:0043031
